Disease: cataract 43
Species: Rattus norvegicus
Database: Alliance of Genome Resources disease annotations
Description: A cataract that has material basis in heterozygous mutation in the UNC45B gene on chromosome 17q12.
Identifier: DOID:0110259
Synonyms: CTRCT43
Parent terms: is a autosomal dominant disease; is a cataract
Evidence codes: IEA electronic annotation

Associated genes (1):
- Unc45b (unc-45 myosin chaperone B): implicated via orthology, IEA based on UNC45B (Hsa)
